microRNA set: ANKRD30A
Species: Homo sapiens
Database: miEAA, miRTarBase mature

microRNAs (1):
- hsa-miR-335-5p
